Organism: Danio rerio
Source: Alliance of Genome Resources curated wild-type expression
Aspect: zebrafish anatomy

Genes expressed here (3):
- hcrt (hypocretin neuropeptide precursor): (Pharyngula:Prim-5, RNA in situ) PMID:25725064; (Larval:Day 5, RNA in situ) PMID:25725064
- hmx2 (H6 family homeobox 2): (Pharyngula:Prim-5, RNA in situ) PMID:25725064
- lhx9 (LIM homeobox 9): (Pharyngula:Prim-5, RNA in situ) PMID:25725064

Structure: hypocretin-secreting neuron
A neuron that releases hypocretin as a neurotransmitter.
Identifier: ZFA:0005778
Parent terms: is a neuron
